# XRCC5 (X-ray repair cross complementing 5) (part 2 of 3)

Organism: Homo sapiens
Source: TFLink, small- and large-scale evidence

Targets, continued:
SPG11, ZNF594, FHL2, ZNF770, ZBTB45, SLC45A4, WDR89, DRD3, GFRA2, GNAQ, PSG8, MME, SLC26A11, VPS35L, CHMP1B, CCDC57, IRGQ, TBCCD1, ACSS1, TACO1, PDSS2, C21orf91, FAF1, RPL29, KDM8,
RANBP10, HIPK1, C1QTNF6, MATR3, EIF1AD, PEX13, MAP3K9, MLEC, RPL10A, POU6F2, STIL, RDH5, RGSL1, PPIL6, ZNF747, GRIFIN, SRM, UPF1, B4GALT5, SSR4, TNRC6B, HCFC2, NEK9, ABHD14B, AMN,
CAMKK1, C1QTNF9B, LRP4, CCDC28A, GPR37, TEX53, IMPA2, GPNMB, RAB21, FEZ1, ABCA7, UBE2G1, EIF2AK3, ATF3, MLST8, IGHV7-81, CACNA1H, QRICH1, PARP3, PDCD6, EIF5A2, CTDP1, IL12A, SEC23A, SLC14A1,
NR2F6, HSPBP1, ACOX3, CEBPD, MTX2, PKNOX1, PLIN5, LTBR, RBM4B, YAF2, ESPL1, POT1, SUCLG2, ZNF646, STXBP3, SORCS2, KRTCAP2, PLCD1, HSD17B6, PAPOLA, FSTL3, CCDC85C, SP7, FMO4, GCN1,
GTPBP10, NUDT3, CAMK2B, RIF1, EXOSC5, KCNS3, RILPL2, ELF3, SLCO4A1, IL34, SLC25A53, GCLC, DYNC2H1, MPPE1, PIKFYVE, MPDU1, NPR1, PITPNM3, GEMIN8, VPS53, CLSTN3, PRKCI, ASCC1, CHPT1, GFM1,
PIAS4, LUC7L, FKBPL, SLC22A31, MRTO4, SLC16A3, ZMYND10, SERPINA10, GTF2H4, RPS19, VSIG4, ANKRD54, RUVBL2, CASTOR1, CXXC5, CDK5RAP1, OTOR, CCDC125, OVGP1, GGA3, CCDC167, BOC, HACL1, SAR1A, ZNF564,
BORCS5, ASIC3, NRDC, ZNF383, ZC3H12C, YIF1B, CIDEC, EFHD1, ZFPL1, MOXD1, PIWIL4, STC2, KCTD7, ACVR1B, TP53, ITLN2, WNT7A, PRR16, NECTIN2, RPGRIP1, ABR, COL23A1, IFITM2, NCKAP5L, ITGA3,
OBSL1, CELF3, CHP1, MTPN, DERPC, MAP2K6, CPT1A, TOMM20L, CHMP2A, ZNF404, ABCA5, DEPDC1B, C19orf12, METTL8, KRAS, ADIPOR1, SMARCD2, ATP8B3, ERMN, PKNOX2, SAFB2, MARS1, DLX3, COL13A1, ZNF764,
SULT1C2, PDSS1, CRAT, GPR35, ARSL, CLPP, AGFG1, COL9A2, COMP, GLT8D1, ZNF394, AGAP3, ALG10, TNC, BMP1, TUBA1A, NOPCHAP1, RPGR, C8G, ADRB3, ITK, LPCAT2, C1QTNF12, DCTD, CBFA2T2,
SMC2, CHD8, WNT10A, MRPL49, MYRF, DOCK2, OST4, ENGASE, ROM1, PDE3B, FICD, FOXM1, ANK2, PSMD3, ZNF19, TMEM8B, LYRM2, ABHD5, CSTF2, LGALS2, TIMM29, DUSP13B, LY6G5C, NOL10, ITGA4,
STARD6, HAUS7, TOLLIP, TRAV10, TBC1D1, RNF113A, SLC37A3, JDP2, IAH1, IGHMBP2, TNPO3, MAFB, CDON, KBTBD4, ABLIM1, C1orf53, C8orf76, ZNF18, HTR7, FER, PEDS1, PRIM2, APBB2, ZFYVE9, DAP3,
SCP2, SENP1, F2RL1, RASL11A, PTK6, RAD52, SLPI, THUMPD1, ZNF213, MACF1, SS18L2, POLD1, TCF4, ARAP1, CCDC157, ZNF416, INCA1, VSTM2A, MEF2A, GXYLT2, ERCC2, PLA2G1B, TIGIT, CPSF4, RELA,
PARP10, ESCO2, ZDHHC6, CMBL, CHCHD3, SPAG4, ZNF510, CA8, PPP2R1A, COG8, NPLOC4, NIPAL2, EMX1, ANKS4B, RAB5IF, MAT2B, CTSC, MVB12A, ETV2, ARL2BP, PCDHGA1, PPP5D1P, KCNIP3, DSEL, TF,
ENDOG, CNP, FAM222B, PSMB9, UQCRC1, DTD1, MYCL, MALT1, STK16, MYO1C, DMAP1, SUPT7L, TSPYL1, SSBP2, PRDM11, MTHFD1L, VPS35, HOMER1, PPIP5K2, PIGO, ATN1, SLCO3A1, TZMP1, CCDC38, COPS6,
HPCAL1, HNRNPA2B1, CHCHD2, SPATA24, ELMO1, MID1IP1, PEX11B, TMEM170A, GINS4, VSNL1, RNF11, ESF1, SNRNP70, DAO, TMEM245, MARCHF2, RHOG, ZNF813, JAK2, E4F1, ZW10, POLR1E, GK5, WDR55, LTBP4,
SCAP, ANKMY1, POC1B-GALNT4, TBC1D9B, EFCAB7, METTL6, BAZ1B, COL22A1, PKP4, TNNT2, CIB2, NNMT, COPRS, ITPRID2, CCDC34, IFT70A, EXOC2, HEMK1, CAPRIN1, ATP6V0B, ALG9, GYG1, TPR, TCAP, ZNF616,
CASP10, OAF, ZNF408, EPS8L3, INSYN2B, SMG8, PRPF38B, ATRN, PSCA, IL17RB, TIPIN, PRICKLE4, ASB1, NIPBL, BCAR1, TRMT61B, COMMD10, HS2ST1, NIPSNAP2, CHFR, JADE2, TRAM1L1, RABEPK, CD83, ZBTB38,
TMEM200A, RRP12, RBPJL, ABCC2, ALAD, VPS13C, CRCP, PCBD2, MBTD1, INTS3, CRYBG1, EEF1E1-BLOC1S5, MAGEB2, LTBP2, FBXL13, NBEAL2, DENND4A, BUD13, MBLAC1, FAXDC2, PCDHB10, GGCX, CSRNP3, ADRA1D, EEIG2,
GPR6, CPAP, ECHDC2, LMO1, NUMB, GNB4, RLF, KIAA2012, DBNL, TAOK3, POLR3B, BAMBI, ACSL4, THOC2, CCNL2, TIMM9, UHMK1, POMK, ZBTB14, CRYL1, MYO1A, ZYX, UTP11, FBXO43, RNF144A,
UBFD1, KIAA1328, SRCAP, LPGAT1, SLC35C1, PSMB4, RHEB, RNF146, SPACA6, SEMA6B, PEX1, ARL14EPL, BRSK1, MKS1, KCNF1, CCNDBP1, NUP153, DAPK1, SLC9A8, PRPSAP1, TFPT, NRIP1, DGAT1, HPS1, JADE3,
ACTR8, NDUFS5, DDX52, EML3, DOK4, NFE2, GDNF, NEURL3, RNF185, CSK, THSD4, RFK, POLDIP3, BCL3, TMEM209, PLOD1, KTN1, UHRF1, UBIAD1, KLB, SMIM8, WNK2, APOL2, RIOK3, GRIN2C,
PA2G4, IRF6, MTBP, CBLN3, FAM20C, SURF1, SVIL, KPNA6, GPX2, TPP1, SPTLC1, RHOBTB3, GPR17, MTCH1, FZD1, PKDCC, SF3A2, STX11, USP38, SON, CCDC88B, MRM1, MICB, NELFE, TPRN,
PSMD14, BAK1, ANKRD10, RGS9, OLFM1, CCNE2, SMG5, ABCF3, ALG5, SHCBP1, SLC4A5, SLC25A39, DRC4, CORO6, ORC3, SNX10, USP30, PRKCE, RAG1, TPRKB, OXSM, CPN2, HIVEP1, ATP6V1G1, LRP12,
IHO1, DPY30, BRCA1, TSPAN31, CNIH2, ZNF490, CCNH, GNB5, ZNF583, C9orf43, COL19A1, ODAD1, TMED9, IMPA1, ADSS1, NFIL3, ELN, GALNT18, CST9, YJU2B, PIM1, RADIL, NKX2-1, PITHD1, RNF103,
YARS1, HNRNPD, NUTF2, SLC43A1, MIB2, PRICKLE3, RPL7A, TMEM184A, FAM13A, RAP2B, MRAS, RAB3IL1, PTK2, GALNT1, SRGAP3, SPRY1, PPWD1, KCTD15, TMEM25, DNAJC5, PROSER1, PLCL1, SH3GLB1, MYSM1, EIF3L,
CYB5B, TRIM2, HOOK2, MLNR, WIPF2, ZNF473, CRHR1, ZKSCAN2, UBAP2L, KLHL21, PUM3, CDHR1, PLEKHA7, FST, RABEP1, GCA, CARNMT1, DPP10, USP15, NEURL4, CATIP, BRD3OS, VTN, PLRG1, RXYLT1,
CLTC, BMF, ATP5MC1, PRMT7, AADAT, AOPEP, PDE4D, TLR3, SDHC, ATP5MC2, FLAD1, SKIL, POLE4, STING1, SELENOS, TRIP11, KLF13, CRLS1, AKAP1, PAICS, ZNF326, SATL1, FOS, STXBP1, CFAP58,
SQSTM1, CT62, TPM1, TRIM9, SSRP1, SNU13, LHPP, ZNF791, CYBA, TRABD2B, TRIM52, PRRG2, MUTYH, KCND1, TCF12, NDUFS1, PRRT1B, LRRC8B, SLIT1, KAZALD1, ATG2A, COX8A, PPIL3, ZNF691, PSMB8,
ZNF607, CHMP7, CCDC138, STX8, CFAP251, FAM3C, INTS10, IL1R1, GPAT4, HARBI1, RPL26L1, USP32, ZNF547, GABARAP, SERPINE2, PHF3, PRR15, LSM7, BORA, PIK3R2, DCTPP1, IGFALS, MORN1, SCOC, CLK2,
BACH2, FKBP14, BICD1, ALYREF, MIS18A, LYAR, WDR73, EML2, DHX30, DNM1, EAPP, BBS4, CA11, AMN1, ZNF776, PHKG2, IRF9, HDGF, HIPK2, SERINC2, GTF2F2, SLC39A7, PCCA, NABP1, OSGEPL1,
TEX14, AKAP8L, USP24, ZNF280C, TK2, HUS1, TMEM74B, SEPTIN8, CDYL2, CCT2, SOD2, SEC13, PDRG1, HNRNPLL, ST3GAL5, TBC1D16, DCC, USE1, ZNF668, GRB10, ZNF385A, PNN, DEF6, DYNLT3, RCOR3,
KIF14, BRWD3, KDM1A, ZNF521, JSRP1, FAM135A, TMEM67, SPHK1, ZNF106, ADCY9, MDM4, FBXO46, ULK3, CD300LG, NUDT8, NUPR1, CIZ1, RFC1, CIRSR, MDH1, DLC1, DDHD1, IFFO2, UBE2I, SYT17,
GEMIN5, ERP44, UCHL3, TSPOAP1, KCNIP2, GRIN3B, DGCR2, KLHDC9, TBX15, MYNN, SAR1B, MMAB, PTPN4, ASB4, FAM76B, MT1G, STOM, ATG13, GDPD2, SAMD10, DYNLL1, NUBP1, RANGAP1, TRARG1, LRRC74B,
ZNF512B, MRO, PTMA, NFKBIA, FGFR1OP2, NUP188, TMEM200B, SLC38A9, USP34, C8orf88, KRT77, MBNL3, EPHX2, LIPE, POLR1C, ELP2, DPYSL3, ARAF, ADPRHL1, ATAD2B, KLK2, SCAI, CIDEB, CACNB1, OXR1,
ROGDI, BRPF1, RNLS, RABL2A, DCTN1, C10orf90, COL4A6, SPTLC3, DHX29, LONP2, HIGD2B, ANO7, TNK2, TFEB, VEPH1, KIAA2013, SYNGR2, PI16, PCDH9, PDZD2, ISOC2, TACC2, HAUS4, OLFM2, PLEKHB2,
CLIP2, IGSF9, PEX10, INO80C, CPSF2, POLR2E, SULT2B1, BEND3, RFWD3, ACY3, SLC2A9, TCIRG1, ANXA8L1, ARL2, RTCA, ACSS2, CYP46A1, CEP76, PPT1, SELENOM, PACRGL, ACOT2, RPL6, BTBD3, MROH8,
ZKSCAN1, EFNA3, CAPG, EIF4A2, SLC8A2, LYZ, MSANTD3, VPS72, SNRNP35, MAGOHB, B4GALT4, WDR45B, ITIH4, CLN5, CDK11A, CSTF1, LAMTOR1, MTARC1, ZNF292, C2CD2L, ASCC2, VEGFA, CYFIP1, MNT, CCND3,
TIGD4, BAHCC1, NUSAP1, FBXL12, CLDN1, EPM2A, ACOT13, ZNF799, TMEM128, OCRL, LEPR, ADCY10, EP400P1, PRSS56, USP43, SLC16A5, CREM, TMT1B, RAB4A, PMPCB, MED9, C22orf46P, PIK3R1, FAM220A, SHLD1,
KRABD3, TIMM8B, KCNH6, COPS9, SLC39A6, TRUB1, CCDC110, DIP2B, OSBPL7, PTPRE, MIMS1, EPB41, NDST3, REV1, VPS45, SLC33A1, PDE5A, TMIGD3, ARHGAP11A, SLC16A6, TRAV41, AGAP1, RNFT1, SOX12, SETD9,
GTF3C5, ESRP2, TAMM41, CD37, MICAL2, ZNF805, DNASE1L1, ITGAV, TYRO3, LAMTOR2, HELQ, ZNF598, WDR43, FHL1, LRIG2, DNAH8, VPS33B, SHLD2, DMWD, CEACAM19, PTCD2, ZNF781, SNX25, CDCA3, MDH2,
ARHGAP33, IPO11, TDRKH, CYP27A1, TBCB, WBP4, JRK, CDC14A, CCNG2, WWP1, COPS5, VCF2, GLOD5, NDUFA6, RFT1, RPS5, DENND1C, ARPC4-TTLL3, RNPEPL1, BLOC1S6, PYROXD2, ZBTB41, MCM3AP, CERT1, OSBPL8,
VSIG10, MTTP, EI24, SNAP91, TMEM121, RAB12, SPRYD3, STIM2, SERPINA11, WDPCP, MTRES1, KANSL3, SLC2A1, TRIM5, BDH1, ZNF600, ELK4, RAB30, MRPL15, POTEF, XPNPEP1, RPL18A, MRPS15, CERS5, SPEN,
SCARA5, FRMD3, VCL, RHPN2, JPT1, KMT5B, MAPK14, PDCD2, TAMALIN, ZFYVE26, NIN, SRA1, FAM131A, SAMD3, TAF4, CCT8, TADA3, C18orf21, TRAPPC11, ALG1, ELAPOR1, NIF3L1, POLK, GPHN, ANKIB1,
VPS51, CCSER2, PIWIL2, TPCN1, COQ3, ECHDC1, TLE3, FLT4, SPDYC, NOL4, CEP152, RNF217, ZNF274, IL18, ASAH2B, DIPK1A, LIN7B, GPR21, CNTRL, LRRC15, APIP, STIMATE-MUSTN1, ITGAE, GATAD2B, GGNBP2,
SEC24A, KBTBD3, MOK, PPP4R4, NAA60, IL5, P2RY8, MVD, TAP1, EMG1, RAP1GAP, GEMIN4, SEMA3G, HIRA, SLC1A5, KIAA0232, HDLBP, C1QBP, AP3B2, SERGEF, FBXL9P, MYL12A, IREB2, SNRPC, SLC38A2,
RNF220, TK1, ELOVL6, CDKL4, ADAM22, MEX3A, VGLL4, PDHX, RPL34, CLCF1, SYS1-DBNDD2, SLC25A1, HBS1L, CDK7, MBNL2, USP5, ERVK3-1, SYNJ1, DRC12, SYNGAP1, BCL10, SEC11A, LRATD1, TYW1B, SP5,
EYA1, ZNF622, MFRP, UBB, IGKV6D-41, CPE, WDFY1, SLC61A1, SUV39H2, LETMD1, ZGPAT, RPS15, FAM120B, CDK5RAP2, CCDC126, LOXL1, AP4E1, KIF3B, THNSL1, AK9, ADARB1, MCM10, DHX15, EZH2, TRIM37,
KHNYN, BUB1B, NYNRIN, ATPAF1, CARD8, CFAP68, SRSF4, ZNF385C, FAM3B, CIAO2B, ADGRB3, SLC22A23, SLC60A1, VIM, PNPLA6, RNFT2, TMEM123, ARHGAP1, ZNF821, NOX4, CAB39L, SETD6, CNPY1, DYNC1LI2, SPTBN4,
HSPB7, CSMD3, CLTCL1, UBXN1, LTN1, UPP2, SPART, LSM10, SLC29A1, ESPN, SPMIP4, PROS1, CLIP1, PCOLCE, IGLV11-55, PDCD5, SIRT3, TLE2, ZDHHC5, TMC4, DLG5, MIEF2, LPIN3, SLC35A3, DHPS,
TIPRL, S100A11, HINT2, ZNF888, BCAS3, IBA57, RAP2C, NKAP, ANAPC5, NUP210L, GLIS3, NICOL1, EDEM1, AGAP2, C2orf76, BATF3, MRFAP1, GLB1L, FBXO17, TRIO, STK32B, EXOSC8, PEAK1, C4BPB, PPP6R3,
FSIP1, GDE1, PWP1, CACNG7, CENPS, GAS2L1, PARS2, PAIP2, SH2D6, PEX5L, MAL2, PPP2R5E, CREB3L1, ASPNAT, TRBV14, GMFG, NRBF2, SAGE1, COPA, GDF5, GSTM2, MRPS34, RDX, ATAD3B, MMS22L,
ZNF574, GPR39, HSPA1A, MAP3K8, PSMB7, ANKS6, RPS6KA1, NDUFAF6, HMG20B, YIF1A, SMIM13, PSMB6, IST1, SLC25A3, EARS2, MATN2, SNX30, GALM, GOLGA6A, CAPZB, SLC25A5, ZSWIM5, LYRM7, MRPS17, PLSCR2,
RWDD2A, LSM6, PELI1, TBCE, TMEM179B, GDPD4, MED19, MCM7, MCUR1, GLYATL1, MIB1, TDRD10, ACTB, EEF2, MGME1, PFKFB4, TMEM50B, ZNF181, TNPO1, ESRRA, SNRPG, CTSF, SDK2, GFM2, USF1,
RRP36, ARFIP1, ANKS1A, IDH1, TSNAX-DISC1, CLINT1, CYTH2, INPP5B, CRYBG3, LTBP1, C6orf120, CALM2, SBNO1, NR2C2, ZNF165, BSCL2, TMEM91, IRAK1BP1, FRMD4B, SEMA5B, TMEM60, ERMARD, DNALI1, CD59, TCF7L1,
UBR4, FBXL14, ICAM5, JUP, QARS1, HYKK, DUSP10, TUBGCP3, WDR70, TLN2, ATAD2, RASL10B, SRSF1, DUS1L, SLC9A4, TRIM62, HSPA1B, CDK3, TRAPPC6B, CCAR2, FAM184A, PAXIP1, MPDZ, TIMM10, LAMP1,
CDKL1, TTL, CBX5, CPS1, PGAM5, ARPP19, USP20, JAG1, ARHGEF16, SLC19A3, ZFP30, P2RX5, PTAR1, MRPL16, SLC3A2, IL12B, CISD1, SP3, FLYWCH1, RASAL1, SMAD5, PI4KA, AKT1S1, EIF4H, RSBN1,
CA13, CCDC47, CGN, EPC1, CFAP298, TULP3, C4orf33, ZNF280D, UBE2W, RNF128, GNAL, TRAJ7, EPN1, FUBP1, LIPG, HES6, NCOA6, ERLIN2, ETV5, EXOC1, TINAGL1, BCOR, SLC6A16, SEMA7A, CLNS1A,
LMCD1, SELENOV, TOMM22, ZNF841, RPL21, TTBK2, PLXNA3, ATR, PDF, USP53, COPS7A, IGFL4, KIFBP, SPC24, ZNF785, TBC1D4, FKBP10, PURG, DDB2, HEYL, FMNL1, KCNH5, KLLN, RPP38, VPS54,
ATM, NEURL2, PRKN, IL17B, TAF9B, TRIM24, FAM227B, FYN, ZZEF1, TOMM5, LRRC41, RAB5C, SUN3, GRK3, GNAS, RILP, SERPINI1, BTRC, PIK3AP1, ZNF16, PSMD9, AKAP9, TVP23B, ZFAND4, JMJD1C,
WASHC2A, HAGH, FBXO7, ELP6, SET, RSPO2, FGF9, SYT14, CENPP, SWI5, SLC9A2, TUBB2B, ZNF277, PTRHD1, FPR1, MED27, VAPB, SCG2, STRADA, VKORC1, CHMP5, PFKL, VDAC2, INHA, PFKFB2,
TFAM, CPEB4, SMAD1, ALMS1, SLC67A1, GCGR, PDE4C, USP25, PYURF, FBXO11, ANP32B, LRRC34, SLC25A42, TEX261, TBC1D31, ATG101, SMYD4, DVL1, ZSCAN30, HIP1, FBXO45, AAR2, ZDHHC9, POLG2, MCEE,
ZNF101, LCP1, MRPS5, KDM3A, BANP, KIAA0586, CDR2, CCNF, CCDC186, NUF2, KDELR1, GP6, SYNE1, THUMPD3, ECI1, ZNF484, TRIM6-TRIM34, NDFIP2, NAGPA, TXNRD1, UROS, IVD, PNO1, NEGR1, ZBTB35,
CDC42BPG, TMEM100, SPAAR, MDP1, STRADB, LRRIQ1, GMPS, TTC23L, ADHFE1, TTLL4, GCC1, ZKSCAN8, GLG1, CCNL1, BAG1, SLX4, KLF16, HSF2BP, HS3ST1, YBX1, PSMC4, SH3GLB2, GAL3ST1, KCTD18, PIGM,
ALPK2, PLEKHG2, ITGA2B, CBL, ZNF48, TRGV4, DCP1A, RBM24, CFL2, CSRNP2, SGSM1, ARIH1, LYPD4, GALNT10, ZFP62, LMBRD2, C11orf68, MNS1, FUZ, KIF2C, ABCC10, KIF18B, EPB41L5, MGAT5, GLRA1,
YTHDF3, PRAME, TENM4, DNAJC24, ENDOV, LNPEP, EFCAB12, PIK3R5, HSD17B14, FKRP, CCDC28A-AS1, FAN1, CNIH1, ZNF572, CKS1B, RPA1, GCLM, ARHGAP18, MTHFR, LAPTM4B, LPCAT4, H2AX, PARK7, PHF21A, CFAP221,
CENPV, GPD1L, CDC25A, DEMA1, HEY1, CRABP2, INTS6L, DKK2, DNAH3, NUP58, NUDT17, MAGOH, MSH3, ALDOA, ABCC1, DDX54, CCND2, TBC1D22A, GALNT11, KAT6A, ANKRD65, LYSMD1, ATAD5, CSH2, ARPC3,
CA5A, TUBB4B, PARPBP, GDPGP1, CSKMT, SH2B1, VPS26A, WAC, NTHL1, MFAP1, L3MBTL2, NFS1, TDRD7, CRKL, TPM4, LRRC8D, C1QL4, MRPL4, RND2, SKP2, ID2, TGFB1, LSG1, ABHD14A, PSMG1,
SLC25A40, TMEM120A, TUBA1C, ITGB1BP1, SERPINB8, INKA2, STK24, UBR3, DAGLB, ZNF44, COPS7B, TRNAU1AP, HMGN5, CD99, PRR14L, ZNF491, FHIP1B, APOBEC3D, BNIP1, DCPH1, NDUFC1, PTPRM, PEMT, MYL6B, POLR1F,
ZNF8, NIFK, USP39, ZNF787, STK32C, TRIM13, OAZ3, MORC3, MISFA, DGKD, SULT6B1, CITED2, OTUD3, MC3R, CFAP263, CMTR1, EML1, KIAA1191, FGA, ANKRD39, WDR54, TFIP11, SLC23A1, CYP20A1, EXOC3L1,
BRCA2, DTL, RAB11FIP4, TMEM50A, LSP1, NUS1, WHRN, RCOR1, KCNS2, DAB2IP, MAN2B1, DLAT, CCDC150, CAMTA2, LYSMD3, ZNF536, PARN, GTF2H1, TPM3, NFKBIZ, PXMP2, STIM1, GPR3, HIBADH, KLHL20,
RELT, UBE2Q1, DNAAF5, ANXA5, WDR25, PDS5B, SUPT4H1, RPS9, C11orf97, STX16-NPEPL1, ARMC6, DDX51, SPNS1, TMEM51, TNS3, BEND6, LPIN2, PIAS1, CPSF3, FMNL2, GRAMD1C, GCNT2, MALL, DAB2, KCNC1,
TMSB15B, TPX2, TGIF1, ATP6V0D1, RASSF7, GPATCH8, ETS1, H2BC18, ARHGAP23, RNPC3, ANKRD20A3P, NCOA4, NRXN2, CPSF7, GCDH, CASTOR3P, ARL6IP5, RASAL2, ARHGAP9, YIPF2, CBLB, SMIM30, C11orf91, SNAI2, ZNF445,
GHDC, TMEM258, GUCA1B, TET2, RNF123, SNX9, C19orf53, DHDH, CFAP97, MRPL30, NDUFAF5, EPS15, FBXO32, ACYP2, SLC9A7, ABHD8, PXDC1, AASDHPPT, RHOD, DNAH2, RUSC1, RAB11A, EPHA5, STAT1, ABI2,
ZNF146, TMC8, RBM3, C1orf105, AQP10, NDUFA2, COG1, RNF2, RGMB, MAIP1, GRN, WSCD1, ASIC4, PAPOLG, PSMC5, FAAP20, ROBO3, BTN2A2, ZNF20, ST3GAL2, AKAP10, MRPS12, RTRAF, NSUN5, SEC22C,
UBC, TACC3, LIMS1, DCTN6, PINK1, GOLT1A, UBE2S, ABCE1, ZNF195, BTBD8, CTPS2, E2F6, ROCK1, RMND1, PKMYT1, ANKRD20A4P, MED14, DCTN3, ZNF800, XKR9, SPG7, SORBS3, NME1, TLCD5, TRMT10A,
WNT5B, MRPS27, POLR3K, ACIN1, MYO1B, PRSS50, TENT4B, RAB11FIP5, SH3BP4, CDC40, DNAJC21, SETDB1, MRPS21, NEU3, FPGS, OTUD4, PCED1B, IDH3G, IK, TRIM45, SLC25A28, UPF3B, MAP2K1, RPL39L, EEF1E1,
PTDSS1, THOC3, CISH, NCAPG2, RRP8, PXYLP1, MAPK11, MT1X, AFAP1, POLN, IARS1, COMMD3-BMI1, DBNDD2, EPS8, PMFBP1, MTFP1, KCNH1, NFKB1, CBX4, LATS2, UTP15, DLX6, VPS13D, RRAGC, NCBP2,
KIF3A, CCNB2, KANK3, POM121C, ZSCAN32, POLR3E, CXCL11, PIEZO1, LIG4, HSCB, SF3B6, GOLGA2, KCNN4, TGM2, EMSY, MTG1, ZYG11A, PSTK, CGB7, SRRM2, POMZP3, ASXL1, RBM34, STT3B, USP45,
NAPG, NDUFC2, MRPS10, SORT1, DVL3, SEMA4F, CACNB3, PSMB3, ATL2, PAAT, RNF169, SGK1, ZEB1, DHX34, JUND, CTNNB1, OSBPL2, MAD2L2, DIMT1, ZNF286B, DNAJB1, SRF, CENPH, ARPC4, APOC3,
GSTO2, PIGC, GLI2, EIF3M, PYGB, SLC22A16, SMARCC2, URGCP, SSC5D, C2CD5, DGLUCY, SAT1, MCM9, POLDIP2, PLCB4, NOC4L, ENPP1, FRY, HLA-DMB, SNRPA1, TRGV5, SLC25A36, TRAPPC8, CCDC68, MTOR,
SNF8, FBRS, IL9, SF3A3, EWSR1, CFAP206, DDX39B, RASGRP2, KLHL7, ROCK2, CPD, OTOA, KATNB1, CHIT1, ATP9A, NT5C2, CAPNS1, OGDHL, FASTKD1, SLC48A1, UBAP1L, MLF1, RAB5B, POU2AF1, GLMP,
SLAMF8, KPNB1, TMEM63C, SRRM3, CUL2, DNAJC25, KCTD3, CCDC14, ANKRD50, ENO3, RABL2B, SLC25A51, KIFC2, ICE1, CHMP6, TGFBR2, HMG20A, HDAC2, NTAN1, NUP98, NPPB, TMOD4, SUN2, WDR83, EHD2,
POLR1B, USP36, USP18, RIC1, TMEM134, GUK1, NDE1, CDC14B, NOL6, EOGT, SLC1A4, SH3BP1, BIN3, MIPEP, PIGW, FBXL8, C1D, NES, NFATC4, FARS2, MB, CSPP1, LYSET, ACTR10, PBX1,
EVI5, ENKD1, MCF2L, PSMD4, MAPKBP1, ZNF606, NCKIPSD, PEX2, ETHE1, CBFB, PGBD1, DBNDD1, PYGO2, LMAN1, FNDC11, GH1, SYNPO2L, MEF2B, COL16A1, TADA1, TRIM74, PIAS3, METAP2, CROT, LANCL2,
IPO8, NUDT9, SCAND3, AURKA, DNHD1, GPC1, MASP2, DENND6B, MAP4, WNT2B, RBM43, ATG16L1, CASP9, C2CD3, MARCHF10, ATF7IP2, UPF3A, ANXA6, KPNA4, TOX2, TRIM6, SYS1, TCF3, PEPD, CTNNAL1,
PDZD7, CCDC8, SF3B3, ZNF276, TRIM58, SLC38A5, TTC39C, CLDN16, PLIN2, GIPC1, UBAC1, QKI, ZXDC, NR0B2, SETBP1, ABCD4, MPLKIP, NANS, STAT6, ZNF696, KRABD5, CARMIL1, MRM2, TSNARE1, ERV3-1,
CPSF1, RUFY3, H2AC6, LYPLA2, IFT81, ITGA10, H6PD, ZNRD2, GCM1, MAP4K3, CSNK1A1, RALGAPB, FREM1, STARD3NL, KAT6B, COX10, ZNF268, INHBE, XPO7, PDPR, SMIM12, BRICD5, PRKAB2, PEX16, PAFAH2,
SOCS2, DUS2, ACY1, RAB2A, RPN1, TBX1, SEC62, CDH24, LRP10, SLC26A6, IRX5, TXNDC9, SLC12A4, ORC1, KPNA1, TEP1, LRFN2, AUP1, EXD2, TSR1, S100PBP, NUDT15, BCAS2, DSCC1, NEO1,
TNFRSF10B, RTN1, NIPAL1, DUSP16, REG4, FOXA1, PAIP1, ARIH2, TBPL1, RP2, EDC4, BICRA, CHPF, HNRNPUL1, UROD, SEMA6A, NIP7, PRRT3, RNF34, ARMC3, KHK, WARS2, CALB2, CHD2, MTR,
ECE2, RAB6B, U2SURP, COL26A1, ESYT1, NRN1L, SCGB2A2, YTHDC1, FTCD, GOT2, MOBP, SEM1, MTCP1, SNX12, RORA, CTXN2, BCAS4, RNF138, ANAPC16, ALKBH5, GSTK1, VPS4A, MRPL21, STAG2, ZNF790,
CHRNA2, IRF2BP1, TOB2, ATP11C, AP1M1, ITGB5, MAZ, KAT14, ARF1, ANKRD23, PPM1A, SF1, GTPBP3, CLIP4, PRND, SAMD4B, TBC1D15, LRRC75B, FAM222A, TMEM179, PSORS1C1, GEMIN2, RNASE8, GSE1, UTP25,
TMEM198, PPP1R1C, MMACHC, STARD4, USP6NL, REP15, UTP6, POLE3, FEZ2, NFYA, ANAPC1, CCPG1, SPCS1, LGR6, MRPL58, PPP1R3D, STRN4, GAPDH, C17orf58, RNF166, CDH26, RYR2, C1GALT1C1L, CDC42SE2, RSRC2,
COMMD6, CFAP69, G2E3, ERMAP, STIMATE, MRPL44, ZNF189, MFF, TYW5, USP54, TLE5, GAS2, MECOM, GTF3C1, BABAM2, FCHO1, MTHFD2L, CYREN, CHRNB1, HACD3, MRPL9, GSTZ1, CLDN23, ZBED6, PKD1,
WDR38, ADGRV1, SRSF8, HDAC5, IQCH, KCNH3, ATOSA, IGHV1-18, ERCC5, SAP30, CHST12, P4HTM, ZNF212, ZC3H13, NSMCE4A, APOBEC3B, NXPH1, GEM, DNTTIP1, CDK13, AQP7, EIF1B, UNC45A, CILP, MIR9-1HG,
PADI1, SIGLECL1, AAGAB, RNF7, FAM185A, ASDURF, KCP, RPS4X, CFAP276, MEF2C, CCKBR, DYRK3, PLD6, PLXNB3, WTIP, TMEM9, RTN4R, ACP3, BRI3, SENP8, NPFFR1, LIMD1, ATOH8, ZNF555, TRAPPC5,
SPOCD1, EXOSC6, MPND, CLOCK, GRPEL1, ANKLE2, FBXO36, CCNI, RNASEK-C17orf49, ZNF788P, FLCN, UQCC1, HJV, NUCB1, UBE2D4, DNAJB13, CCDC97, OTOP2, PPP1R21, TRPC7, ADGRG1, MTERF3, BTF3, TPGS2, DNTTIP2,
LARS2, LRRD1, ARL8A, CLN6, LSM2, STPG1, UBE2D2, ULBP2, ZSWIM7, NKAIN4, VTA1, NDUFAF3, POP4, PLA2G15, NCKAP1, TBC1D19, TRGV1, TBCK, RPLP1, PLPBP, ATG4A, DNAH12, AFDN, ZBED11, NAA30,
RCAN3, B4GALT3, CARINH, SRSF11, PPP1R14B, ZNF266, ACSF2, USP4, SLC30A6, MADD, TMTC2, TMEM108, SP6, MTIF2, MLLT3, VWC2L, ALDH3A2, NOX5, DIPK2A, SDF4, PPM1N, RAD9B, LRRC71, HLA-DMA, NSRP1,
NUMA1, UNC93A, REX1BD, ZNF763, PGD, RCAN1, UBXN4, TARS2, UNC13D, SCRIB, BHLHA15, APCDD1, SH3D19, NFYB, TGFBI, RSL24D1, PELI2, ERI1, ZNF174, GNPNAT1, TULP2, UAP1L1, KNSTRN, BANF1, NUP160,
CILK1, GTPBP1, EZR, SELL, ATP5PF, CFAP20DC, CPB2, PRXL2B, DNAH14, ZNF773, TMOD1, RRP15, MAP3K20, CELF1, HEXB, SPON2, IQCM, IL10RA, CTDSPL, TYMS, TENT4A, CCDC149, TLN1, CES3, PRPF4,
HYOU1, PHLDB1, ACOT7, ZNF501, HPD, DHX38, MARCHF6, CNKSR1, BAIAP2L1, PDXP, SPRING, TESC, HMGXB4, RCSD1, GPR85, LYL1, DAZAP2, ANKEF1, BZW1, MMP19, CXCL12, FXYD6, RBM28, CLK3, GRK5,
ZBED5, MCTP1, MPP2, RAB37, AGK, TRAV38-1, ADIRF, ACAA1, PCDHB2, MAPK8IP3, NOP56, CDC42EP1, NYAP1, DIS3L2, TMEM160, AIRIM, CETN3, IMP4, ZDHHC20, DTX4, NSA2, RIOK1, HDIP1, C6orf89, TMEM191C
